# Ankyloblepharon

Organism: Homo sapiens
Source: Harmonizome dataset DisGeNET Gene-Disease Associations
Set type: disease
Association: gene-disease associations curated from genetic association studies
Measurement: genetic association by data aggregation from genome-wide association and other genetic association studies

Partial fusion of the upper and lower eyelid margins by single or multiple bands of tissue. (Human Phenotype Ontology, HP_0009755)

Genes (18):
- XPA (XPA, DNA damage recognition and repair factor)
- RIPK4 (receptor interacting serine/threonine kinase 4)
- NAA10 (N-alpha-acetyltransferase 10, NatA catalytic subunit)
- RPE65 (retinoid isomerohydrolase RPE65)
- ERCC3 (ERCC excision repair 3, TFIIH core complex helicase subunit)
- ERCC4 (ERCC excision repair 4, endonuclease catalytic subunit)
- DLX3 (distal-less homeobox 3)
- CKAP4 (cytoskeleton associated protein 4)
- ERCC2 (ERCC excision repair 2, TFIIH core complex helicase subunit)
- TP63 (tumor protein p63)
- DDB2 (damage specific DNA binding protein 2)
- ERCC5 (ERCC excision repair 5, endonuclease)
- RAX (retina and anterior neural fold homeobox)
- UVRAG (UV radiation resistance associated)
- XPC (XPC complex subunit, DNA damage recognition and repair factor)
- IRF6 (interferon regulatory factor 6)
- BCOR (BCL6 corepressor)
- FREM2 (FRAS1 related extracellular matrix 2)

Link: https://www.disgenet.org/browser/0/1/0/C0339182
